# ZKSCAN2 (zinc finger with KRAB and SCAN domains 2)

Organism: Homo sapiens
Source: ChEA3 tissue library, urinary
Content: genes co-expressed with the factor in samples of this tissue

Co-expressed genes (300):
ZNF629, ULK4P3, BMS1, HSPA14, RP1-152L7.5, CASP8AP2, ZNF322, CHRFAM7A, ORC3, BEND3, ERCC8, ALG10, PARG, ZSCAN32, OBI1, LL22NC03-80A10.6, API5, ELOA, ASXL3, ZNF174, ENHO, SPECC1L, AASDHPPT, GAPDHS, GFOD3P,
ANKRD18EP, KDM4D, ZNF569, ADO, CTD-2116N17.1, WRN, ZCCHC18, KCNJ4, CSNK2A1, ZNF512, UNC119B, RP11-1277A3.2, RP11-27I1.4, NARS2, POLR1E, ZRANB1, IQCC, KLRA1P, ZNF57, MRPS31P4, FOXD3, RRN3, RIOX1, ZMYM4, FKBP4,
ULK4P2, CHSY3, LRRC9, ANO5, PRTG, ZNF845, EEF2KMT, ADSL, ULK4P1, NOL10, PALB2, BRMS1L, ZNF232, C5orf34, DHX57, GNPNAT1, CERS6, RNF2, RFPL3S, TBC1D26, EDRF1, SLC30A5, ZNF256, MNAT1, C3orf80,
EIF2S3, ZNF550, KDM8, ZNF23, RCN1P2, BEND3P3, IGLL3P, ANKRD18CP, CIBAR1, RPL13AP7, ZNF705EP, RP11-15H20.8, METTL17, LA16C-306E5.2, OVOS2P, USP10, TEX21P, B4GALT6, PRMT5, STRIP1, CCL27, FAM184A, ALX3, CPSF1P1, CSPG4P11,
MSH6, MIER3, RPSAP41, GLUD1P3, TMPO, C3orf38, AC055876.1, RP3-461F17.3, UCHL3, RP11-723O4.3, SMURF2P1, KLHL42, MISFA, CENPN, RP11-266K4.1, PHF24, ADAM21, BMS1P21, NEURL4, AGAP10P, ZFP90, CDIPTOSP, MGAT2, BMS1P7, RP11-795F19.5,
RP11-145E5.5, RP11-77K12.5, TDH, RP11-104G3.2, FAM86FP, TSSK2, CH17-13I23.3, UBE2Q2P16, ZNF286A, MTRF1L, OR7E12P, FAM187A, GPR162, RP11-23J9.6, EXOSC10, AC213203.1, TSTD3P, ZNF420, RP11-551L14.8, FAM86EP, FAM90A2P, MBL1P, GPN1, AP002884.2, DCP1A,
MIPEPP3, ABCB4, LRRC37A17P, RP11-213G2.1, KRTAP5-2, DEFB109D, EFL1, RP1-302G2.5, MRPL35P3, AMMECR1L, RP11-96L14.7, FAM86HP, BMS1P4, SUGT1P1, FAM90A1, C16orf46, GS1-259H13.13, H3P4, RP11-23J9.7, MFAP3, AGAP14P, HDAC3, RP11-343C2.9, RP11-403F21.4, RFPL1,
ZNF304, MAZ, SYNJ2BP-COX16, RBFA, FAM187B2P, NDUFV2P1, RP11-885B4.2, SPTLC1P1, RPL7P42, SPIN4, RSU1P3, AC243587.1, HMGN2P5, YTHDF3, RP11-1280N14.3, CTD-2313N18.7, RAB40AL, BRD3OS, RP11-193F5.4, BTNL10P, AC092835.2, ZNF705A, PFN1P3, RHOXF1P1, IFT70B,
PARP16, AC027682.1, PARGP1, YPEL4, RP11-10K17.3, WASHC2FP, AC093724.2, RP11-508N22.9, SNUPN, AC018804.6, RP5-937E21.8, LGALS9DP, RP11-89K11.1, E2F4, CRISPLD1, RP4-614O4.11, TRGV1, XX-FW81066F1.2, CR848007.2, PKD1L3, RP11-369J21.13, PPP1R2P1, AC016582.2, CCDC192, TPTE2P3,
TEX12, SIGLEC22P, EXD2, CTD-2285G11.1, ZNRF2P2, PGBD4P3, HNRNPA1L2, CD101, FAM86B1, RP11-382B18.5, RP11-123K3.4, ZNF778, CYP4F25P, RP11-402G3.5, ZBTB32, RPL23AP53, CTXN2, ANTXRLP1, IDSP1, RP11-505K9.4, RP11-402G3.3, RP11-763B22.3, RP11-403I13.9, RP11-100G15.10, RP11-407P15.1,
FAM238A, GFER, IQCH, RP11-474N8.9, CDK2, AC243790.1, SLC25A1P5, OR52H2P, GLUD1P2, TRGV2, RPS10P2, SMIM10L2B, ENPP7P1, TRGV3, KDM4A, PGAP4, AC023908.1, RAB40A, SRP54-AS1, RP13-33H18.1, RP11-586K12.13, RP11-322E11.6, TUBGCP3, POLR1H, EXO5,
PARP4P3, PFN1P6, RP11-119F19.4, SERGEF, RAB11FIP2, BMS1P2, ZNF607, ATE1OSP, MED27, RP11-303G3.6, PTPN9, RPS4XP16, RPS3AP34, RP11-727A23.1, GOLGA8M, OR52V1P, MRPL36, RP11-50E11.2, CYP2G1P, OR6E1P, CTD-3138B18.4, NUS1, TAS2R12P, ANGEL1, RP11-113D6.10
